# PMC7415755-204 2020 2808 MOESM2 ESM.xlsx-significant genes-PFNA 24 Down

Organism: Homo sapiens
Source: Enrichr library Rummagene signatures
Set type: gene sets mined from supplementary tables of open-access papers
Resource: https://rummagene.com/

Labelled down (532):
AASS, ABAT, ABCA6, ABCA8, ABCB11, ABCC9, ABCG5, ABCG8, ACADSB, ACAT2, ACOT1, ACOT2, ACOX2, ACSF2, ACSL4, ACSM2A, ACSM2B, ACSM5, ACSS2, ADH1A, ADH1B, ADH1C, ADH4, ADSS1, AFM,
AGL, AGMO, AGPAT1, AGXT2, AHSG, ALAD, ALDH3A1, ALDH4A1, ALDH6A1, ALDH8A1, ALDOB, ALDOC, ALPG, ALPI, ALPL, ALPP, AMDHD1, AMPH, ANG, ANLN, ANP32E, ANXA13, AOC1, APAF1, APOC1,
APPL2, AQP9, ARG1, ARHGEF39, ARL6IP1, ARRDC3, ART4, ASPM, ATAD2, ATAD5, ATG4A, ATP1A2, ATP2B2, ATP5IF1, ATP6V0E2, AURKA, AURKB, BAAT, BCHE, BDH1, BIRC5, BMP4, BORA, BPHL, BRINP1,
BRINP3, BUB1, C1QTNF1, C8A, C9, CALML4, CARD6, CASP14, CAVIN3, CCDC107, CCNA2, CCNB1, CCNF, CDC20, CDC20B, CDC25C, CDCA3, CDK1, CDK2, CDK2AP2, CDKN2C, CEL, CENPA, CENPE, CENPI,
CEP152, CEP78, CFHR1, CFHR2, CFHR3, CFHR4, CHN2, CHST9, CIDEB, CKS2, CLDN14, CLRN3, CNKSR2, COQ10A, CPED1, CPM, CPN1, CPS1, CRELD2, CROT, CRP, CXCL10, CYB561A3, CYGB, CYP1B1,
CYP27A1, CYP2E1, CYP4F3, CYP4X1, CYP7A1, CYP8B1, DAB1, DAO, DBP, DCAF11, DCK, DCXR, DEPDC1, DEPDC1B, DEPDC7, DGAT2, DHCR7, DHODH, DHRS1, DHTKD1, DIO1, DKK1, DMGDH, DNAJB5, DNAJC3,
DPP4, DPYD, DPYS, DSEL, E2F8, EBP, ECHDC2, ECT2, EHHADH, ELMO1, ELOVL6, ENDOG, ENTPD7, EPHA1, EPHX2, ERBB3, ERG28, ERP27, ESCO2, ESPL1, ETV1, EYA4, F10, F11, F13B,
F2R, F9, FAABTP, FAM171A2, FAM20A, FANCA, FASN, FAXDC2, FDFT1, FDPS, FEN1, FETUB, FMO3, FMO4, FMO5, FOXA1, FOXM1, FOXO3, FOXO4, FREM2, FZD1, G6PC1, GALNT11, GAS2, GAS2L3,
GBP1, GBP2, GBP3, GBP4, GBP7, GCDH, GDA, GGH, GINS1, GJB1, GLDC, GLS2, GLUL, GLYAT, GLYCTK, GNMT, GPD1, GPER1, GPR88, GPT, GRB7, GSTA1, GSTA2, GSTA3, GSTA5,
GTSE1, GYS2, H3C13, H3C14, H3C15, H3C2, HAAO, HABP2, HAGH, HAL, HAO2, HEG1, HGD, HJV, HMGCR, HMGCS1, HMGCS2, HMMR, HNF4A, HP, HPGD, HPR, HRCT1, HRG, HSD17B13,
HSD17B6, HSD3B1, HSD3B2, IDH2, IFITM2, IFITM3, IGF1, IL17RB, IL22RA1, INCENP, INHBC, INSIG1, IRF6, ITGB8, KCNJ16, KDELR3, KDM8, KDR, KHK, KIAA0040, KIF11, KIF14, KIF18B, KIF20A, KIF20B,
KIF22, KLB, KLC4, KLKB1, KMO, KNG1, KNL1, KPNA2, KRT5, LDHA, LDHD, LDLR, LGR4, LIG1, LIPG, LMNB1, LPIN3, LRG1, LSS, LUM, MAGI3, MANEA, MANF, MBL2, MCEE,
MCF2, MELK, MFSD2A, MGP, MGST2, MICAL2, MINDY1, MKI67, MLXIPL, MMACHC, MMUT, MOGAT2, MOSPD3, MPV17L2, MPZL2, MSMO1, MTFR2, MTMR4, MVD, MVK, MYORG, NAPEPLD, NCAPD2, NCAPD3, NDC80,
NDRG2, NDUFA2, NDUFB1, NDUFB3, NFKBIZ, NMU, NNT, NR0B2, NSDHL, NT5E, NUDT1, NUSAP1, NXPH4, ORAI3, OSBPL5, OTC, PAH, PAIP2B, PANK3, PAQR9, PBK, PBLD, PBXIP1, PCDHGC3, PCSK5,
PCSK6, PCSK9, PCYOX1, PCYT2, PDE11A, PDE3B, PDE7B, PDGFD, PDIA4, PDK3, PDZK1, PDZK1IP1, PDZK1P1, PGC, PGLYRP2, PIAS3, PID1, PIEZO2, PIK3C2G, PIK3IP1, PKLR, PLA2G12B, PLA2G1B, PLAC8, PLCXD1,
PLD1, PLD5, PLG, PLK1, PLXNC1, PNP, PNPLA3, POLA2, PON1, PON2, PPP1R1A, PRSS23, PXMP2, PXMP4, RAB26, RANBP3L, RDH16, RECK, RFTN1, RGCC, RIPOR2, RNASE4, RNF152, RNF43, RRM1,
RRM2, RTN1, RUNX2, S100A8, S100A9, S1PR1, SACK1D, SARDH, SC5D, SCARA3, SCP2, SDF2L1, SEC14L2, SELENBP1, SELENOO, SEMA4B, SEMA4G, SERPINA10, SERPINA11, SERPINA7, SERPIND1, SERPINF1, SESN3, SFN, SFXN3,
SFXN5, SH3RF2, SIDT2, SKP2, SLC10A1, SLC10A5, SLC16A2, SLC1A1, SLC22A1, SLC22A10, SLC22A25, SLC22A9, SLC23A1, SLC25A18, SLC25A44, SLC28A1, SLC2A12, SLC2A2, SLC31A2, SLC35D1, SLC37A4, SLC38A3, SLC40A1, SLC46A3, SLC47A1,
SLC47A2, SLC5A12, SLC5A9, SLC6A1, SLC6A8, SLCO1B1, SLCO1B3, SLCO1B7, SLCO2B1, SLCO4C1, SMC4, SMLR1, SNRNP35, SORD, SOX13, SPAG5, SPARC, SPC24, SPP2, SQLE, ST6GAL1, ST6GALNAC2, ST6GALNAC6, STARD4, STARD5,
STC1, SULT1C2, SULT2A1, SUOX, SUV39H1, SYT7, TDP1, TECR, TEX11, THBS1, THRSP, TICRR, TIMELESS, TIPE1, TJP2, TLR4, TM4SF4, TM7SF2, TMEM106C, TMEM14A, TMEM150C, TMEM176A, TMEM86B, TMPO, TNFRSF11B,
TNFSF10, TNFSF14, TP53INP2, TRIM32, TROAP, TTK, TTPA, TUBB2A, TUBB4B, TXNDC16, UBE2T, UGT2A3, UGT2B10, UGT2B11, UGT2B15, UGT2B17, UGT2B28, UGT2B4, UGT2B7, UPB1, UPF3A, VIL1, VNN1, VSNL1, WDR72,
WEE1, WNK3, XDH, XKRX, YPEL3, ZDHHC12, ZWINT

Study: PMC7415755
